Organism: Mus musculus
Source: Enrichr library MGI Mammalian Phenotype 2017
Set type: genes associated with a phenotype

Genes (14):
Tyr Cttn Ambp Rgs14 Hsf1 Ddx20 Cdk1 Skil Racgap1 Atp6v0c Padi6 Kmt5a Dppa3 Cdc20

Set: MP:0003406 failure of zygotic cell division
